# DL-ISOLEUCINE

Organism: Homo sapiens
Source: DSigDB
Evidence: text mining of abstracts

Genes named with it (33):
- DECR1 (2,4-dienoyl-CoA reductase 1): PMID 22664190, 23868449, 23289306, 24406456, 23661083, 20056262
- BBS9 (Bardet-Biedl syndrome 9): PMID 22125131, 23306451, 23514731, 24415175, 23862058, 24676730
- NDUFA5 (NADH:ubiquinone oxidoreductase subunit A5): PMID 22664190, 23868449, 21951563, 24062162, 23831557
- AURKB (aurora kinase B): PMID 22273851, 23201843, 22918858, 20935141, 20548094, 22944667
- AAA1 (aortic aneurysm, familial abdominal 1): PMID 20149231, 22189890, 21038045, 22145465, 24249529
- BRIP1 (BRCA1 interacting DNA helicase 1): PMID 21107576, 24405400, 24354910, 20889744, 21949647
- TACR2 (tachykinin receptor 2): PMID 19953303, 24597855, 23053913, 23596523, 21835055
- ERVW-1 (endogenous retrovirus group W member 1, envelope): PMID 23902923, 23902923, 21851958, 21689404, 21689404
- SP5 (Sp5 transcription factor): PMID 21707890, 21284935, 21092132, 21092132, 21092132
- SERPINA1 (serpin family A member 1): PMID 23456768, 21711092, 21559761, 20843134, 22300440, 19608585
- HBB (hemoglobin subunit beta): PMID 21205898, 23112171, 24933025, 21088568, 20882592, 23867463
- ALB (albumin): PMID 23011837, 24321570, 23046471, 23892757, 21509160, 21509160
- POLD3 (DNA polymerase delta 3, accessory subunit): PMID 22532694, 22532694, 20685367, 24452008, 24452008
- ARID4B (AT-rich interaction domain 4B): PMID 19844702, 21680261, 21538464, 25107987, 23230023, 21169225
- F9 (coagulation factor IX): PMID 21695046, 22457833, 24130791, 21087473, 19836451, 21878620
- ATP1B1 (ATPase Na+/K+ transporting subunit beta 1): PMID 19939937, 23580548, 23747295, 21949065, 22328677, 21183720
- INS (insulin): PMID 22125379, 21636301, 23088297, 19553094, 23300778, 23561181
- CD4 (CD4 molecule): PMID 21674066, 21851958, 20022113, 21689404, 23596523, 21092132
- ATP8A2 (ATPase phospholipid transporting 8A2): PMID 22664190, 23840412, 20851123, 23580548, 23292549, 20146402
- SLC7A1 (solute carrier family 7 member 1): PMID 23408397, 21435031, 21435031, 21380499, 22202874, 22924173
- HSD17B6 (hydroxysteroid 17-beta dehydrogenase 6): PMID 23554367, 24673815, 24192352, 24831709, 23831557
- BCAT1 (branched chain amino acid transaminase 1): PMID 22199237, 22226341, 24206068, 25050624, 22556357, 24463277
- HADHA (hydroxyacyl-CoA dehydrogenase trifunctional multienzyme complex subunit alpha): PMID 20664630, 20077426, 23834306, 22127393, 21464332
- MTG1 (mitochondrial ribosome associated GTPase 1): PMID 20935095, 22372944, 21856856, 22984419, 24163341, 19858196
- CYP2C8 (cytochrome P450 family 2 subfamily C member 8): PMID 20013305, 20013305, 22273851, 22273851, 22300440, 20233948
- MTOR (mechanistic target of rapamycin kinase): PMID 24359813, 20019084, 23077184, 19882215, 22298573, 21527668
- SLC43A2 (solute carrier family 43 member 2): PMID 24477196, 21097500, 24440401, 24440401, 21890673, 24699373
- PRDX2 (peroxiredoxin 2): PMID 20944240, 20374697, 20374697, 24699458, 24699458, 23764840
- PHETA1 (PH domain containing endocytic trafficking adaptor 1): PMID 20156697, 20127521, 20046049, 23430882, 23398201, 20488739
- PNPLA3 (patatin like domain 3, 1-acylglycerol-3-phosphate O-acyltransferase): PMID 20089773, 20076942, 20034933, 22087248, 23398201, 21878620
- NPHS1 (NPHS1 adhesion molecule, nephrin): PMID 20496857, 22333514, 22260861, 25011961, 20102672, 22250537
- CSN2 (casein beta): PMID 22457392, 22918858, 21114232, 22444654, 20685015
- LAT2 (linker for activation of T cells family member 2): PMID 21774685, 21606113, 24440401, 23747718, 24960174
